Disease: amelogenesis imperfecta hypomaturation type 2A5
Species: Xenopus laevis
Database: Alliance of Genome Resources disease annotations
Description: An amelogenesis imperfecta that has material basis in homozygous mutation in the SLC24A4 gene on chromosome 14q32.
Identifier: DOID:0110063
Synonyms: AI2A5; amelogenesis imperfecta, hypomaturation type, IIA5; amelogenesis imperfecta type IIA5; SLC24A4-RELATED DISORDER
Parent terms: is a autosomal recessive disease; is a Amelogenesis Imperfecta Hypomaturation Type
Evidence codes: IEA electronic annotation

Associated genes (2):
- slc24a4.L (solute carrier family 24 member 4 L homeolog): implicated via orthology, IEA based on SLC24A4 (Hsa)
- slc24a4.S (solute carrier family 24 member 4 S homeolog): implicated via orthology, IEA based on SLC24A4 (Hsa)
